Organism: Xenopus tropicalis
Source: Gene Ontology annotations
Aspect: biological process
Evidence codes: IEA electronic annotation

Genes annotated directly (1):
- osr1 (odd-skipped related transcription factor 1): acts upstream of or within, IEA

GO term: angioblast cell differentiation
The process in which a relatively unspecialized cell acquires the specialized structural and/or functional features of an angioblast cell. Angioblasts are one of the two products formed from hemangioblast cells (the other being pluripotent hemopoietic stem cells).
Identifier: GO:0035779
Synonyms: angioblastic mesenchymal cell differentiation
Parent terms: is a stem cell differentiation; part of blood vessel development
